# AP-4

Organism: Homo sapiens
Source: Harmonizome dataset MotifMap Predicted Transcription Factor Targets
Set type: transcription factor
Association: target gene-transcription factor associations predicted using known transcription factor binding site motifs
Measurement: association by computational motif search

transcription factor AP-4 (activating enhancer binding protein 4). Transcription factors of the basic helix-loop-helix-zipper (bHLH-ZIP) family contain a basic domain, which is used for DNA binding, and HLH and ZIP domains, which are used for oligomerization. Transcription factor AP4 activates both viral and cellular genes by binding to the symmetrical DNA sequence CAGCTG (Mermod et al., 1988 [PubMed 2833704]; Hu et al., 1990 [PubMed 2123466]).[supplied by OMIM, Jul 2009] (NCBI Entrez Gene Database, 7023)

Genes (1276):
AACS, ABCA2, ABCA3, ABHD14A, ABHD14A-ACY1, ABLIM2, ACADSB, ACAP3, ACD, ACOT7, ACSF2, ACSS2, ACSS3, ACTA2, ACTR2, ADAM32, ADAMTS14, ADAMTS2, ADAMTS7, ADAMTSL5, ADCYAP1R1, ADGRA1, ADGRF1, ADGRG1, ADGRG6,
ADGRL2, ADHFE1, ADI1, ADM, ADM5, ADRA2A, AEBP1, AFAP1L2, AGAP11, AGBL2, AGBL5, AGO1, AGPAT1, AGXT2, AHCY, AIF1L, AJAP1, AK4, AKAP19, AKAP4, AKAP9, AKR1D1, AKT2, ALDH1B1, ALDH2,
ALDH3A1, ALDOA, ALOX15P1, ALX1, AMER3, AMFR, AMHR2, AMPD2, ANKFY1, ANKRD13B, ANKRD33, ANKS3, ANO10, ANP32A, AOAH, AOC3, AP1G2, AP2A1, AP2M1, AP3B2, APOA5, APOC3, APRG1, APTX, AQP1,
AR, ARAP2, AREL1, ARFIP2, ARHGAP18, ARHGAP19-SLIT1, ARHGAP23, ARHGAP27, ARHGAP8, ARHGEF11, ARHGEF25, ARHGEF40, ARID1A, ARID3B, ARMC7, ARMS2, ARPP21, ARRDC1, ASPHD2, ATCAY, ATF1, ATF7IP, ATP11B, ATP1A2, ATP2A1,
ATP2B4, ATP4B, ATP6V0A2, ATP7B, ATPAF2, ATXN2L, AURKB, AVPR2, B4GALNT1, B4GALT5, BAALC, BANP, BCAR1, BCL2L1, BCL2L2, BCL6, BCL6B, BCORL1, BHLHA9, BICDL2, BICRAL, BIRC6, BIVM, BLOC1S1, BMP3,
BMP7, BOP1, BRD3, BRD4, BRD8, BRPF3, BRSK2, C10orf55, C12orf75, C17orf107, C1orf94, C1QL1, C1QL2, C2CD4D, C5AR2, C9orf50, CA11, CABIN1, CABYR, CACNA1C-IT3, CACNB1, CACNB2, CACNB3, CALML6, CALY,
CAMK1, CAMK2D, CAMKV, CAMTA1, CAPN13, CAPRIN1, CAPZA2, CARD14, CARMIL3, CAV2, CBFA2T3, CCBE1, CCDC13-AS1, CCDC134, CCDC163, CCDC166, CCDC177, CCDC197, CCDC33, CCDC50, CCDC71, CCDC88B, CCL25, CCL4, CD14,
CD164L2, CD22, CD274, CD38, CD6, CD79B, CD86, CD9, CDC14B, CDC50CP, CDH5, CDHR3, CDIPT, CDK11B, CDK18, CDK5R2, CDK5RAP3, CDS2, CEACAM4, CELSR3, CEP128, CERS2, CGREF1, CHAC1, CHAD,
CHCT1, CHD3, CHKA, CHKB, CHRNA2, CHRNA7, CHRND, CHST13, CIAO3, CIITA, CLASP1, CLDN10, CLDN19, CLEC16A, CLEC18B, CLEC18C, CLIP1, CLK2, CLK3, CLSTN3, CLTC, CLVS1, CMAS, CMIP, CMTM7,
CNKSR2, CNTN4, COL4A2, COL4A6, COPS7B, COQ8A, COQ8B, COXFA4L2, CPO, CRACD, CRCT1, CREB3L3, CRHR1, CRIP2, CRIP3, CRP, CRTAP, CRTC1, CRYBB2, CRYL1, CSNK1D, CSRP1, CTDSP2, CTDSPL, CTHRC1,
CTRB1, CUX1, CXCL13, CXCR3, CYB5D2, CYC1, CYFIP1, CYMP, CYP2S1, CYP4F3, CYP8B1, CYTH3, DACT3-AS1, DAP, DAPK2, DBH, DBP, DCAF11, DCDC1, DDOST, DDR1, DDX11, DDX31, DDX43, DEDD2,
DEGS1, DELEC1, DENND3, DGKZ, DGLUCY, DHRS11, DHRS9, DHX8, DIAPH3, DIAPH3-AS2, DIDO1, DIRAS3, DIS3L, DISP3, DLEC1, DLGAP1-AS1, DLGAP3, DLGAP4, DMPK, DMRT3, DMTN, DMWD, DNAH6, DNAJA4, DNAJC11,
DNHD1, DNM2, DNMT3A, DNMT3B, DOCK1, DOCK11, DPF1, DPH1, DPM2, DPP6, DPYD, DRC4, DRC7, DRD5, DRG1, DRP2, DST, DTNA, DTNB, DTX2, DTX3, DTX3L, DUSP9, DVL3, DYNC2I2,
DYNLL2, DYRK4, DYSF, EDN3, EEF2K, EFNA1, EFNA3, EGFL7, EGFR, EHHADH-AS1, ELF3, ELMOD3, EMC8, EMILIN1, EMP3, ENOX1, ENTPD1, ENTREP3, EPHA10, EPHA3, EPN2-IT1, EPN3, EPS15L1, EPS8L2, ERC2,
ERCC2, ERCC3, ERG, ERI1, ESPNL, ESR2, ETV4, EVL, EVX1, EXD3, EXOSC4, FAM138C, FAM171B, FAM181A, FAM229B, FAM234A, FAM53B, FANCG, FBLIM1, FBLN2, FBXL19, FBXL9P, FBXO42, FER1L4, FERMT3,
FEZF1, FFAR4, FGF17, FHL1, FITM1, FLJ16124, FLJ22184, FLJ44511, FLNA, FLRT1, FOXF1, FOXL1, FRAS1, FREY1, FRYL, FSCN1, FSTL3, FTO, GAB1, GABRP, GALNT13, GALR2, GARIN1B, GATA1, GDNF,
GDPD5, GGA3, GHSR, GJC2, GLB1, GLI1, GLI2, GLMP, GLRX3, GNAI2, GNAS, GNB2, GNB3, GNB5, GNG13, GNRH1, GOLGA2, GOSR1, GPAT2, GPC4, GPI, GPLD1, GPR150, GPR153, GPR161,
GPR37L1, GPR84, GPRC5B, GPRC5C, GPSM1, GPX1, GRAMD1A, GREB1L, GREP1, GRHL3, GRIK1, GRIK5, GRIN2D, GRK5, GRN, GSKIP, GSTO2, GTF2E1, GTF3C3, GTPBP1, H2AC2P, H2BC18, H2BC3, H4C16, H4C3,
HAAO, HADHA, HDGFL1, HDGFL2, HEATR5A, HELQ, HELT, HELZ2, HERC1, HIC2, HIF1A, HIVEP1, HIVEP3, HMBS, HMG20B, HMGN2, HNF4A, HNRNPA1P33, HORMAD2, HOXA10-HOXA9, HOXA9, HOXB1, HOXC9, HOXD10, HOXD11,
HOXD12, HPCA, HPCAL1, HPS1, HS3ST1, HS3ST4, HSPA4L, HSPB3, HYDIN, ID2, IDH2, IFI30, IFT27, IL19, IL1R1, IL1R2, IL25, IL26, IL2RB, ILF2, INF2, INHBE, INS, INSRR, IPO13,
IPO5, IQSEC3, IRAK1, IRF4, ISG15, ITGA3, ITGA5, ITGA6, ITGB4, ITM2C, ITPK1, ITPR2, ITPR3, ITPRIP, ITPRIPL1, JAKMIP1, JAM2, JDP2, JKAMP, JPH4, KCNAB2, KCNH8, KCNJ12, KCNJ4, KCNJ5,
KCNK12, KCNK13, KCNK16, KCNMA1, KCNMB1, KCNQ4, KCNQ5, KCNS3, KCNT1, KCP, KDM1B, KDM4B, KHDRBS3, KIAA1217, KIAA1671, KIDINS220, KIF21B, KIF9, KIRREL2, KLF13, KLF15, KLHL30, KLHL35, KLRG2, KMT2B,
KNDC1, KRT1, KRT3, KRTAP1-4, KRTAP10-5, KRTAP29-1, KSR1, L1CAM, L3MBTL1, LARP1B, LARP6, LARS2-AS1, LCK, LCN6, LDB3, LDLRAD4, LEF1, LENG1, LFNG, LGALS12, LHFPL5, LHX3, LHX9, LIMCH1, LIMK1,
LINC00303, LINC00592, LINC00597, LINC00602, LINC00607, LINC00693, LINC00837, LINC00942, LINC01559, LINC02908, LMAN2, LMNA, LOC100129046, LOC100130357, LOC100506100, LOC100506368, LOC100506422, LOC154761, LOC155060, LOC221122, LOC284933, LOC285626, LOC285768, LOC285889, LOC644838,
LOC729506, LOC91450, LOXHD1, LOXL2, LPP, LRFN5, LRRC27, LRRC61, LRRC8A, LSM12, LTB, LTBP2, LTBP4, LURAP1L, LYPD2, LYRM2, LYRM9, MAD1L1, MADD, MAEL, MAGED2, MALAT1, MAML1, MAMLD1, MAN2A2,
MAP3K14, MAP4, MAP4K2, MAPKAP1, MASP2, MAST4, MAU2, MBNL1-AS1, MC4R, MC5R, MCM4, MECOM, MED12L, MET, MEX3A, MFGE8, MGMT, MIB2, MICAL2, MICAL3, MIGA2, MIR1182, MIR1231, MIR1286, MIR148B,
MIR150, MIR181A2HG, MIR183, MIR1976, MIR2278, MIR26A1, MIR3125, MIR3179-2, MIR3179-3, MIR338, MIR34A, MIR3605, MIR3619, MIR365A, MIR3663, MIR3943, MIR4265, MIR4301, MIR4309, MIR4314, MIR4467, MIR4518, MIR452, MIR4654, MIR4686,
MIR4688, MIR4729, MIR4739, MIR4740, MIR4746, MIR4761, MIR4777, MIR4783, MIR4793, MIR5579, MIR569, MIR5700, MIR647, MIR656, MIR670, MIR671, MIR675, MIR711, MIR758, MIR921, MIR938, MIRLET7G, MITF, MKNK1, MLIP,
MMP23B, MMP9, MNX1, MOB3C, MOBP, MOCOS, MOCS3, MON1A, MPP3, MPRIP, MPZL1, MRGBP, MRPL28, MRPL34, MRPL58, MRPS5, MS4A14, MS4A7, MSH6, MST1, MTA1, MTAP, MTF2, MTM1, MTUS2,
MUC4, MUSTN1, MVB12B, MVD, MVK, MXD4, MYCN, MYH11, MYH6, MYNN, MYO15A, MYO15B, MYO16, MYO1A, MYO1C, MYO5C, MYOM2, NALCN, NAMPT, NANOG, NASP, NBEAL2, NCDN, NCOA6, NDST1,
NECTIN1, NEDD4L, NEIL1, NEK6, NELFA, NELFE, NEUROD6, NEUROG2, NFASC, NFYA, NHERF1, NHLH2, NHSL1-AS1, NKAIN1, NKX1-2, NKX2-1, NKX3-2, NKX6-3, NLGN3, NLGN4X, NLRC5, NOMO1, NOMO3, NOSTRIN, NOX4,
NPEPL1, NPEPPS, NPHP1, NPHP4, NPY, NR1D1, NRG3, NRL, NSD2, NSF, NSFP1, NTHL1, NTRK3-AS1, NUB1, NUDT14, NUDT8, NUP155, NXF3, NXN, OAF, OAS2, OAZ2, OGFR, OGG1, OGT,
OMP, OPN4, OPRL1, OR10G7, OST4, OTUB1, P2RX1, PABPC1L2B, PABPC5, PACS2, PACSIN1, PADI1, PAK6, PALLD, PALM, PALM2AKAP2, PANX1, PAPLN, PAQR8, PARD6G, PARN, PARVB, PAX1, PAX4, PAX8,
PAX9, PCBD1, PCBP2, PCBP4, PCDHB1, PCNX3, PCYOX1, PCYT1A, PDE3A, PDLIM7, PDX1, PDXDC1, PDZD2, PDZD4, PENK, PES1, PFKFB2, PFKFB3, PFKFB4, PFN1, PHACTR2, PHF19, PHKA2-AS1, PHLDB2, PHLPP1,
PHOSPHO1, PHYH, PI4KA, PIEZO1, PIGQ, PIGW, PISD, PITPNM1, PKLR, PLCB3, PLCH2, PLD1, PLD4, PLEKHA1, PLEKHA2, PLEKHB1, PLEKHG3, PLEKHG4, PLEKHN1, PLOD3, PLSCR4, PLXNA4, PLXNB3, PLXND1, PMEL,
PMFBP1, PNISR, PODXL2, POFUT2, POLD1, POLR2J, POMGNT1, POPDC2, POU2F1, POU5F1, PPARG, PPFIA4, PPFIBP1, PPFIBP2, PPIF, PPM1K, PPM1M, PPP1R14C, PPP1R1B, PPP1R27, PPP2R1A, PPP2R1B, PPP2R5B, PPP6R1, PPP6R3,
PRDM10, PRDM11, PRDM12, PRDM13, PRDM8, PRICKLE1, PRIMA1, PRKAG1, PRKAG2-AS1, PRKCB, PRKCD, PRM3, PRMT1, PRMT2IP, PRMT3, PROC, PROCR, PROSER2-AS1, PRR13, PRR7, PRRT1, PRSS27, PSD, PSD4, PSMB10,
PSMD4, PTGS1, PTH1R, PTK2B, PTPN4, PTPRA, PTPRG, PTPRM, PTPRN, PTPRVP, PVT1, PXDN, R3HCC1, R3HDM1, RAB11FIP4, RAB26, RAB33A, RAB3IL1, RAB8A, RABGEF1, RAD54L, RAD9A, RAP1GDS1, RAPGEF4, RAPGEFL1,
RAPSN, RARA, RASD2, RASGRP2, RASL10B, RASSF1, RASSF4, RASSF5, RBBP4, RBFOX1, RBMS3, RBP2, RBPJL, RBPMS2, RCAN1, RELT, REXO4, RGL4, RGS10, RGS8, RGSL1, RHBDL1, RIPK3, RIPOR1, RMC1,
RMI1, RNASEH2B, RNASET2, RNF186, RNF31, RNF4, ROGDI, RPAP1, RPAP2, RPGRIP1, RPL19, RPS26P11, RPS6KB2, RPS6KL1, RRAS, RSPH4A, RTL10, RTL9, RTN4, RUNDC3A, RUVBL1, RWDD2A, RXRB, S100A5, SAFB2,
SAMD12-AS1, SAMD14, SARS2, SAXO4, SBF2-AS1, SBK2, SCAMP1, SCAMP3, SCAMP5, SCARF2, SCN3B, SCTR, SEC13, SEC14L6, SEC24B-AS1, SEC24D, SEC61B, SEC62, SEMA3B, SEMA6C, SEPTIN6, SERPINA1, SERTAD4BP, SETD5, SEZ6,
SFTPC, SGK2, SGMS2, SH2B3, SH2D4A, SH3GL3, SH3RF1, SHISA4, SIAE, SIN3B, SLA, SLAIN1, SLBP, SLC12A4, SLC14A1, SLC22A15, SLC23A2, SLC24A1, SLC24A4, SLC25A10, SLC25A25, SLC25A34, SLC25A35, SLC25A38, SLC25A45,
SLC25A47, SLC26A4, SLC2A4, SLC44A3, SLC50A1, SLC51A, SLC52A2, SLC5A7, SLC66A1, SLC6A13, SLC6A5, SLCO2A1, SLURP1, SMARCAD1, SMARCAL1, SMIM1, SMIM2-IT1, SMOX, SMTNL2, SNCB, SNORC, SNORD103A, SNORD114-22, SNORD126, SNRNP70,
SNX29, SNX33, SNX7, SNX8, SORD, SORL1, SORT1, SPAG4, SPATA6L, SPATS1, SPEG, SPEM2, SPNS2, SPOCK2, SPSB3, SPTBN2, SQSTM1, SRGAP1, SRP14-DT, SRPK3, ST6GALNAC3, STAB1, STAC2, STAC3, STAP2,
STARD8, STAT4, STIM1, STIM2, STIMATE-MUSTN1, STING1, STMND1, STOX1, STRA13, STRA6, STXBP5, SUDS3, SUFU, SUGP2, SYNE1, SYNGR1, SYNPO, SYTL3, SYTL5, TAC1, TACC2, TACR1, TADA2B, TAF6L, TAFA5,
TAGLN, TAGLN2, TANC1, TANGO2, TAOK2, TBATA, TBC1D24, TBC1D5, TBC1D7, TBL1X, TBR1, TCF21, TCF7L1, TCIRG1, TDG, TDRD7, TEDC1, TEF, TENM4, TEX264, TH, THTPA, TIMM44, TINAGL1, TLDC2,
TLE1, TLR4, TLR9, TLX3, TM9SF1, TMCC2, TMCO6, TMEM143, TMEM178A, TMEM233, TMEM44, TMEM51, TMEM63B, TMEM74, TMEM82, TMEM94, TMEM97, TMIGD2, TMPRSS11A, TNIP2, TNMD, TNN, TNS1, TNS2, TOGARAM2,
TOMM5, TP73, TPBG, TPP1, TPRA1, TPSG1, TPTE2P5, TRAC, TRAF3IP2-AS1, TRAF4, TRAIP, TRHR, TRIB1, TRIM14, TRIM2, TRIM41, TRIM56, TRIM64B, TRIM66, TRIM69, TRIM8, TRIO, TRMT9B, TSHZ1, TSKU,
TSPAN18, TSPAN32, TTC24, TTC28-AS1, TTC3, TTC39C, TUBA4B, TUSC2, TXNDC5, TXNRD1, UBE2B, UBE2O, UBE3B, UBXN4, UCMA, UGT8, UHRF1, UMODL1, UNC13D, UPB1, UROD, USP40, USP9X, VAMP8, VARS2,
VEGFA, VEGFC, VLDLR, VMA22, VPS72, WDFY4, WDR24, WDR36, WDR86-AS1, WDR90, WNK2, WNT2, WNT2B, WNT6, WNT7B, WTIP, XPNPEP1, XPO6, XXYLT1-AS2, YIPF7, YTHDF2, ZBTB33, ZBTB47, ZBTB7B, ZBTB7C,
ZCCHC2, ZCCHC24, ZDHHC1, ZFHX4, ZHX2, ZMIZ1, ZMIZ1-AS1, ZNF26, ZNF276, ZNF326, ZNF346, ZNF362, ZNF398, ZNF449, ZNF451, ZNF467, ZNF503, ZNF672, ZNF703, ZNF777, ZNRF3, ZNRF3-AS1, ZNRF4, ZSCAN2, ZSCAN25,
ZZEF1
